Absent Inner Cell Mass MP:0004964
Mus musculus, Enrichr library MGI Mammalian Phenotype Level 4 2024

Set type: genes associated with a phenotype
Resource: http://www.informatics.jax.org/

Genes (22):
Itgb1, Polr1b, Fen1, Mga, Emg1, Taf5, Gmnn, Tada3, Ctnna1, Pou5f1, Trrap, Taf12, Mcrs1, Nelfb, Incenp, Dmbt1, Thoc1, Ctcf, Gnl3, Csnk2b, Racgap1, Pot1a
